# myosin light chain kinase activity

Organism: Drosophila melanogaster
Source: Gene Ontology annotations
Aspect: molecular function
Evidence codes: IBA biological aspect of ancestor; IDA direct assay; IEA electronic annotation; IMP mutant phenotype; ISS sequence or structural similarity

Catalysis of the reaction: ATP + myosin-light-chain = ADP + myosin-light-chain phosphate.

Genes annotated directly (3):
- sqa (spaghetti-squash activator): enables, IBA
- Strn-Mlck (Stretchin-Mlck): enables, IMP (has input Mlc2) PMID:32753389; IDA PMID:9077439; IEA; ISS PMID:10891286
- Pkcdelta (Protein kinase C delta): enables, IMP (has input Mlc2) PMID:32753389

Identifier: GO:0004687
Synonyms: myosin-light-chain kinase activity
Parent terms: is a protein serine/threonine kinase activity
